Gene set: arrdc3
Organism: Homo sapiens
Source: Harmonizome dataset GeneRIF Biological Term Annotations
Set type: biological term
Association: gene-biological term associations from literature-supported statements describing functions of genes
Measurement: association by literature curation
arrestin domain containing 3.  (NCBI Entrez Gene Database, 57561)

Genes (7):
ADRB2, ARRB2, ITGB4, SKAP1, FLT1, NEDD4, ARRDC3
